microRNA set: glucosamine-6-phosphate deaminase activity (GO:0004342)
Species: Mus musculus
Database: miEAA, GO Annotations indirect mature

microRNAs (2):
- mmu-miR-136-5p
- mmu-miR-223-3p
